Leukoaraiosis
Homo sapiens, Enrichr library PhenGenI Association 2021

Set type: genes mapped to variants associated with a trait
Resource: https://www.ncbi.nlm.nih.gov/gap/phegeni

Genes (168):
AACS, AACSP1, AASDHPPT, ACTL8, ADAM23, ADAMTS19, ADAMTS20, ADAMTS8, ALDH9A1, ANGPT4, ANKRA2, ANKRD34C-AS1, APOH, ARHGEF10L, ASCL1, ASXL2, ATP5MGP4, BCAS1, C12orf42, CNKSR1, CNTNAP2, CNTNAP4, CNTNAP5, COCH, CRPPA,
CSMD1, CTIF, CTNNA3, DCLK2, DDX18P5, DEPDC1, DEPDC1-AS1, DPYSL2, DTNB, ECI2, EEFSEC, EEPD1, ELMOD1, ERVMER34-1, EYA1, FAM170A, FAM32EP, FKBP1C, FOCAD, FUNDC2P1, GCNT2, GEMIN6, GPALPP1, GPR79P, GUCY1A2,
GYS2, HKDC1, HNMT, HSP90AA6P, INSR, IRAK1BP1, JAKMIP2, KCNQ5, KHDRBS2, KIF3C, KIF4B, LGSN, LINC00353, LINC00457, LINC00707, LINC00939, LINC00951, LINC01594, LOC100506071, LOC101927012, LOC101927066, LOC101927998, LOC101928994, LOC102724530, LOC440700,
LRRCC1, MAN1C1, MATCAP2, MEI4, MFSD1, MGMT, MIR6082, MRPL48P1, MRPS36P5, NAA35, NACC2, NAF1, NCAM2, NCKAP5, NDE1P1, NGFR, NLRP1, NOC3L, NRXN3, OXR1, PGAM5P1, PHB1P7, PLCE1, PLD5, PPIGP1,
PPP1R2P5, PRR16, PSD3, PSMC1P11, PSMD7P1, PXDC1, PYGL, RAPGEF1, RASL11B, RBFOX1, RGCC, RGPD4-DT, RGS7, RN7SKP3, RNA5SP105, RNA5SP291, RNH1, RORA, RPE65, RPL13P14, RPL7L1P1, RPS23P4, RSPO4, RTN3P1, SEMA5A,
SEPTIN2P1, SFMBT2, SGCD, SLC22A23, SLC2A10, SLC2A5, SLC2A7, SLC5A7, SLEAR, SMC2, SMC2-DT, SMIM21, SPTLC1P3, SRSF7, SULT1C3, SUMO1P1, TENM4, TEX47, TFEC, TGM3, TGM6, TMEM132B, TMEM232, TOMM22P4, TPM3P7,
TRIM45, TRPM8, TSN, TTC39DP, TUBBP9, UBAC1, VDAC1P12, VPS13D, VWA8, WSCD1, YWHAZ, ZFAT, ZNF211, ZNF354B, ZNF423, ZNF516, ZNF521, ZNF804B
